rno-miR-547-3p
Rattus norvegicus, miRDB v6.0

Method: targets predicted by MirTarget, scored from 50 to 100; a score above 80 is most likely real

Predicted targets, score 80 to 90 (37):
Adcy2, Ano1, Ap1s3, Arhgap24, Arpp21, B3galnt2, C8h11orf87, Camkmt, Cd48, Cdc14a, Copb1, Csgalnact2, Ddias, Hnrnpab, Igf1, Ing3, Lpar4, Map4k4, Mdh1, Mpp3, Ndc1, Pdgfrb, Psmc6, Ptp4a1, Rad54l2,
Ralgapa1, Rnf19a, Rp2, Slc20a2, Slc2a2, Spock3, Tmcc3, Tmed2, Tmem185b, Ubp1, Ubr7, Wdr44

Predicted targets, score 90 to 100 (26):
- Zfp217 (zinc finger protein 217)
- Cast (calpastatin)
- Ppp1r2 (protein phosphatase 1, regulatory (inhibitor) subunit 2)
- Tmem150a (transmembrane protein 150A)
- Paip1 (poly(A) binding protein interacting protein 1)
- Enpp2 (ectonucleotide pyrophosphatase/phosphodiesterase 2)
- Lrp6 (LDL receptor related protein 6)
- Arhgef2 (Rho/Rac guanine nucleotide exchange factor 2)
- Ctcf (CCCTC-binding factor)
- Usp46 (ubiquitin specific peptidase 46)
- Plagl1 (PLAG1 like zinc finger 1)
- Dyrk1b (dual specificity tyrosine phosphorylation regulated kinase 1B)
- Pdk1 (pyruvate dehydrogenase kinase 1)
- Nexmif (neurite extension and migration factor)
- Tlnrd1 (talin rod domain containing 1)
- Fbxo5 (F-box protein 5)
- Slc38a2 (solute carrier family 38, member 2)
- Ptpn13 (protein tyrosine phosphatase, non-receptor type 13)
- Cts7 (cathepsin 7)
- Klf4 (KLF transcription factor 4)
- Cdh2 (cadherin 2)
- Ube2g1 (ubiquitin-conjugating enzyme E2G 1)
- Enpep (glutamyl aminopeptidase)
- Fbxl21 (F-box and leucine-rich repeat protein 21)
- Senp8 (SUMO peptidase family member, NEDD8 specific)
- Tmem179b (transmembrane protein 179B)
